Organism: Homo sapiens
Source: miEAA, miRTarBase mature

microRNAs (27):
hsa-miR-100-5p, hsa-miR-125b-5p, hsa-miR-140-3p, hsa-miR-16-5p, hsa-miR-197-3p, hsa-miR-27a-3p, hsa-miR-27b-3p, hsa-miR-32-3p, hsa-miR-3662, hsa-miR-3671, hsa-miR-3686, hsa-miR-4496, hsa-miR-4700-3p, hsa-miR-4759, hsa-miR-4762-5p, hsa-miR-484, hsa-miR-495-3p, hsa-miR-513a-5p, hsa-miR-548ao-5p, hsa-miR-548at-5p, hsa-miR-548ax, hsa-miR-5688, hsa-miR-570-3p, hsa-miR-607, hsa-miR-7-1-3p,
hsa-miR-7-2-3p, hsa-miR-802

microRNA set: HMGN1
